GO term: MCM8-MCM9 complex
Species: Bos taurus
Database: Gene Ontology annotations
Description: A hexameric protein complex composed of MCM8 and MCM9 and involved in homologous recombination repair following DNA interstrand cross-links.
Identifier: GO:0097362
Parent terms: is a MCM complex
Aspect: cellular component
Evidence codes: IEA electronic annotation; ISS sequence or structural similarity

Genes annotated directly (2):
- MCM8 (minichromosome maintenance 8 homologous recombination repair factor): part of, IEA; ISS
- MCM9 (minichromosome maintenance 9 homologous recombination repair factor): part of, ISS; IEA
